Gene set: negative regulation of b cell proliferation
Species: Homo sapiens
Database: Harmonizome dataset GO Biological Process Annotations
Description: Any process that stops, prevents or reduces the rate or extent of B cell proliferation. (Gene Ontology, GO_0030889)
Link: http://amigo.geneontology.org/amigo/term/GO:0030889
Set type: biological process
Association: gene-biological process associations from curated gene annotations
Measurement: association by literature curation

Genes (13):
- IL10 (interleukin 10)
- PRDM1 (PR/SET domain 1)
- PAWR (pro-apoptotic WT1 regulator)
- TNFRSF13B (TNF receptor superfamily member 13B)
- LYN (LYN proto-oncogene, Src family tyrosine kinase)
- CASP3 (caspase 3)
- ATM (ATM serine/threonine kinase)
- CTLA4 (cytotoxic T-lymphocyte associated protein 4)
- CD300A (CD300a molecule)
- MNDA (myeloid cell nuclear differentiation antigen)
- RC3H1 (ring finger and CCCH-type domains 1)
- TNFRSF21 (TNF receptor superfamily member 21)
- BTLA (B and T lymphocyte associated)
